Organism: Homo sapiens
Source: MSigDB 2026.2.Hs, GO biological process

Members (35):
SLC17A6, DTNBP1, SLC25A18, SLC1A1, SLC1A7, SLC1A6, VPS54, SLC7A13, NTSR1, SLC25A12, SLC7A11, ATP1A2, SLC25A22, KMO, ARL6IP5, RAB3GAP1, TTYH2, SLC17A7, SLC17A8, PER2, SLC25A13, PRAF2, SLC1A4, SLC1A3, STXBP1,
TNF, ARL6IP1, SLC38A2, SLC1A2, SLC1A5, ITGB1, TTYH3, SLC38A6, TTYH1, SLC3A1

Set: GOBP_L_GLUTAMATE_IMPORT
L-glutamate import
Exact source: GO:0051938
